Disease: brachial plexus neuritis
Species: Mus musculus
Database: Alliance of Genome Resources disease annotations
Description: A brachial plexus neuropathy that affects the chest, shoulder, arm and hand.
Identifier: DOID:3689
Synonyms: amyotrophic neuralgia; amyotrophic neuralgias; Brachial Neuralgia; brachial neuralgias; Brachial Neuritis; Cervico Brachial Neuralgia
Parent terms: is a neuritis; is a syndrome; is a brachial plexus neuropathy
Evidence codes: IEA electronic annotation

Associated genes (1):
- Septin9 (septin 9): implicated via orthology, IEA based on SEPTIN9 (Hsa)
